GO term: nucleoside metabolic process
Species: Saccharomyces cerevisiae S288C
Database: Gene Ontology annotations
Description: The chemical reactions and pathways involving a nucleoside, a nucleobase linked to either beta-D-ribofuranose (a ribonucleoside) or 2-deoxy-beta-D-ribofuranose, (a deoxyribonucleoside), e.g. adenosine, guanosine, inosine, cytidine, uridine and deoxyadenosine, deoxyguanosine, deoxycytidine and thymidine (= deoxythymidine).
Identifier: GO:0009116
Synonyms: nucleoside metabolism
Parent terms: is a nucleobase-containing small molecule metabolic process; is a carbohydrate derivative metabolic process
Child terms with annotated genes: pyrimidine nucleoside metabolic process (7); ribonucleoside metabolic process (23); 2'-deoxyribonucleoside metabolic process (4); nucleoside biosynthetic process (15); nucleoside catabolic process (7); purine nucleoside metabolic process (20); pyridine nucleoside metabolic process (3)
Aspect: biological process
Evidence codes: IEA electronic annotation

Genes annotated directly (2):
- MEU1 (S-methyl-5-thioadenosine phosphorylase): involved in, IEA
- PNP1 (purine-nucleoside phosphorylase): involved in, IEA

Further genes annotated to more specific terms (29):
SAH1, ADI1, STD1, APA2, ISN1, MRI1, PRM15, ADK1, MDE1, ADE12, APA1, URK1, UTR4, URA5, POA1, MET6, ADE13, CDD1, SAM1, YNK1, URH1, URA2, ADO1, ADK2, SAM4,
FCY1, URA10, HNT2, NRK1
